Organism: Homo sapiens
Source: Harmonizome dataset TISSUES Text-mining Tissue Protein Expression Evidence Scores
Set type: tissue
Association: protein-tissue associations from automated text-mining of biomedical literature
Measurement: association by text-mining

Genes (43):
- AMBP (alpha-1-microglobulin/bikunin precursor)
- BIK (BCL2 interacting killer)
- CTDSP2 (CTD small phosphatase 2)
- PLAU (plasminogen activator, urokinase)
- RHAG (Rh associated glycoprotein)
- VASH2 (vasohibin 2)
- HELZ (helicase with zinc finger)
- PAPPA (pappalysin 1)
- VASH1 (vasohibin 1)
- SEMA3C (semaphorin 3C)
- ARHGAP18 (Rho GTPase activating protein 18)
- STARD13 (StAR related lipid transfer domain containing 13)
- SLC25A20 (solute carrier family 25 member 20)
- UGDH (UDP-glucose 6-dehydrogenase)
- UPP1 (uridine phosphorylase 1)
- HMGA2 (high mobility group AT-hook 2)
- TYMP (thymidine phosphorylase)
- ASPN (asporin)
- CRABP2 (cellular retinoic acid binding protein 2)
- ST14 (ST14 transmembrane serine protease matriptase)
- TGFBR2 (transforming growth factor beta receptor 2)
- TGFB1 (transforming growth factor beta 1)
- BCAN (brevican)
- PLG (plasminogen)
- SMAD3 (SMAD family member 3)
- IL32 (interleukin 32)
- DHDH (dihydrodiol dehydrogenase)
- SMAD2 (SMAD family member 2)
- GPX3 (glutathione peroxidase 3)
- SRC (SRC proto-oncogene, non-receptor tyrosine kinase)
- GCH1 (GTP cyclohydrolase 1)
- TGFBR1 (transforming growth factor beta receptor 1)
- SDC1 (syndecan 1)
- AIRE (autoimmune regulator)
- ERBB2 (erb-b2 receptor tyrosine kinase 2)
- G6PC1 (glucose-6-phosphatase catalytic subunit 1)
- ANPEP (alanyl aminopeptidase, membrane)
- GLB1 (galactosidase beta 1)
- HGF (hepatocyte growth factor)
- ERBB4 (erb-b2 receptor tyrosine kinase 4)
- HBEGF (heparin binding EGF like growth factor)
- ERBB3 (erb-b2 receptor tyrosine kinase 3)
- AKT1 (AKT serine/threonine kinase 1)

Set: ovarian serous adenocarcinoma cell line
